Organism: Mus musculus
Source: TransmiR v3, ChIP-seq

Level 1: binding at a predicted promoter (42):
mmu-mir-7115, mmu-mir-92a-1, mmu-mir-20a, mmu-mir-6930, mmu-mir-6943, mmu-mir-19a, mmu-mir-5124a, mmu-mir-211, mmu-mir-7071, mmu-mir-7647, mmu-mir-6236, mmu-mir-6926, mmu-mir-8109, mmu-mir-24-1, mmu-mir-101c, mmu-mir-3473e, mmu-mir-7216, mmu-mir-7021, mmu-mir-5130, mmu-mir-592, mmu-mir-9b-3, mmu-mir-3473d, mmu-mir-12194, mmu-mir-19b-1, mmu-mir-18a,
mmu-mir-8120, mmu-mir-138-2, mmu-mir-23b, mmu-mir-6937, mmu-mir-7085, mmu-mir-6391, mmu-mir-3569, mmu-mir-1933, mmu-mir-704, mmu-mir-27b, mmu-mir-8099-1, mmu-mir-6910, mmu-mir-568, mmu-mir-26b, mmu-mir-8115, mmu-mir-5624, mmu-mir-17

Level 2: binding at a promoter supported by high-throughput data (38):
mmu-mir-6977, mmu-mir-7a-1, mmu-mir-3084-1, mmu-mir-6960, mmu-mir-7084, mmu-mir-6954, mmu-mir-6904, mmu-mir-7042, mmu-mir-6418, mmu-mir-491, mmu-mir-1839, mmu-mir-7051, mmu-let-7f-1, mmu-mir-1981, mmu-mir-5619, mmu-mir-7033, mmu-mir-7024, mmu-mir-719, mmu-mir-6946, mmu-let-7a-1, mmu-mir-423, mmu-mir-8104, mmu-mir-6905, mmu-mir-7214, mmu-mir-30a,
mmu-mir-697, mmu-mir-6966, mmu-mir-6371, mmu-mir-3069, mmu-let-7d, mmu-let-7g, mmu-mir-30c-2, mmu-mir-320, mmu-mir-3076, mmu-mir-340, mmu-mir-1938, mmu-mir-6907, mmu-mir-6961

Transcription factor: Kdm5c (lysine demethylase 5C)
